# Choline metabolism in cancer

Organism: Mus musculus
Source: miEAA, KEGG mature

microRNAs (178):
mmu-let-7b-5p, mmu-miR-101a-3p, mmu-miR-101b-3p, mmu-miR-103-3p, mmu-miR-106a-5p, mmu-miR-107-3p, mmu-miR-10a-5p, mmu-miR-10b-5p, mmu-miR-1192, mmu-miR-1195, mmu-miR-1199-5p, mmu-miR-122-5p, mmu-miR-124-3p, mmu-miR-125b-5p, mmu-miR-126a-3p, mmu-miR-126a-5p, mmu-miR-128-3p, mmu-miR-129-1-3p, mmu-miR-129-2-3p, mmu-miR-129-5p, mmu-miR-136-5p, mmu-miR-138-5p, mmu-miR-143-3p, mmu-miR-144-3p, mmu-miR-145a-5p,
mmu-miR-149-5p, mmu-miR-150-5p, mmu-miR-151-5p, mmu-miR-155-5p, mmu-miR-15a-5p, mmu-miR-16-5p, mmu-miR-17-3p, mmu-miR-17-5p, mmu-miR-181a-5p, mmu-miR-182-5p, mmu-miR-185-5p, mmu-miR-186-5p, mmu-miR-188-5p, mmu-miR-1896, mmu-miR-1898, mmu-miR-1903, mmu-miR-190a-5p, mmu-miR-1927, mmu-miR-1936, mmu-miR-1942, mmu-miR-1955-3p, mmu-miR-1960, mmu-miR-199a-3p, mmu-miR-199a-5p, mmu-miR-19b-3p,
mmu-miR-1a-3p, mmu-miR-1b-5p, mmu-miR-200b-3p, mmu-miR-200c-3p, mmu-miR-203-3p, mmu-miR-208a-5p, mmu-miR-20b-5p, mmu-miR-210-3p, mmu-miR-214-3p, mmu-miR-219a-5p, mmu-miR-223-3p, mmu-miR-24-3p, mmu-miR-26a-5p, mmu-miR-290a-5p, mmu-miR-292a-5p, mmu-miR-297a-5p, mmu-miR-297b-3p, mmu-miR-298-5p, mmu-miR-29a-3p, mmu-miR-29b-1-5p, mmu-miR-29b-3p, mmu-miR-29c-3p, mmu-miR-301b-3p, mmu-miR-3064-5p, mmu-miR-3074-2-3p,
mmu-miR-3085-3p, mmu-miR-3086-3p, mmu-miR-3087-3p, mmu-miR-3088-3p, mmu-miR-3089-5p, mmu-miR-3093-3p, mmu-miR-3095-5p, mmu-miR-3097-5p, mmu-miR-30a-5p, mmu-miR-30c-5p, mmu-miR-30e-5p, mmu-miR-31-5p, mmu-miR-3102-5p, mmu-miR-323-5p, mmu-miR-324-3p, mmu-miR-329-3p, mmu-miR-335-3p, mmu-miR-339-5p, mmu-miR-340-5p, mmu-miR-342-5p, mmu-miR-344f-3p, mmu-miR-3470b, mmu-miR-3473a, mmu-miR-3473c, mmu-miR-3473d,
mmu-miR-34a-5p, mmu-miR-34b-5p, mmu-miR-34c-5p, mmu-miR-3572-3p, mmu-miR-362-3p, mmu-miR-362-5p, mmu-miR-370-3p, mmu-miR-377-3p, mmu-miR-378a-3p, mmu-miR-381-3p, mmu-miR-3970, mmu-miR-3971, mmu-miR-409-5p, mmu-miR-425-5p, mmu-miR-433-3p, mmu-miR-449a-5p, mmu-miR-449b, mmu-miR-449c-5p, mmu-miR-451a, mmu-miR-466a-3p, mmu-miR-466b-3p, mmu-miR-466c-3p, mmu-miR-466d-3p, mmu-miR-466d-5p, mmu-miR-466e-3p,
mmu-miR-466f-3p, mmu-miR-466i-3p, mmu-miR-466i-5p, mmu-miR-466k, mmu-miR-466l-3p, mmu-miR-466l-5p, mmu-miR-466m-3p, mmu-miR-466n-3p, mmu-miR-466o-3p, mmu-miR-466p-3p, mmu-miR-466q, mmu-miR-467f, mmu-miR-467g, mmu-miR-495-3p, mmu-miR-5101, mmu-miR-5110, mmu-miR-5123, mmu-miR-5125, mmu-miR-5135, mmu-miR-539-3p, mmu-miR-541-5p, mmu-miR-665-3p, mmu-miR-666-3p, mmu-miR-669a-3-3p, mmu-miR-669a-3p,
mmu-miR-669b-5p, mmu-miR-669f-3p, mmu-miR-669m-3p, mmu-miR-669o-3p, mmu-miR-674-5p, mmu-miR-690, mmu-miR-692, mmu-miR-694, mmu-miR-697, mmu-miR-706, mmu-miR-709, mmu-miR-712-5p, mmu-miR-741-3p, mmu-miR-758-3p, mmu-miR-7a-1-3p, mmu-miR-7a-2-3p, mmu-miR-7a-5p, mmu-miR-7b-5p, mmu-miR-804, mmu-miR-873a-5p, mmu-miR-876-5p, mmu-miR-878-5p, mmu-miR-882, mmu-miR-883a-3p, mmu-miR-883a-5p,
mmu-miR-883b-3p, mmu-miR-9-5p, mmu-miR-99b-5p
